GO term: sister chromatid segregation
Species: Aspergillus nidulans FGSC A4
Database: Gene Ontology annotations
Description: The cell cycle process in which sister chromatids are organized and then physically separated and apportioned to two or more sets.
Identifier: GO:0000819
Parent terms: is a chromosome organization; is a nuclear chromosome segregation
Child terms with annotated genes: mitotic sister chromatid segregation (45); sister chromatid biorientation (11); meiotic sister chromatid segregation (1)
Aspect: biological process
Evidence codes: IBA biological aspect of ancestor; IEA electronic annotation

Genes annotated directly (2):
- ANIA_05406 (DNA topoisomerase 2): involved in, IBA
- ANIA_05815 (aurora family serine/threonine-protein kinase): involved in, IEA

Further genes annotated to more specific terms (46):
alpA, AN1361, ANIA_00143, ANIA_00253, ANIA_00326, ANIA_00696, ANIA_00960, ANIA_02128, ANIA_02686, ANIA_03451, ANIA_03710, ANIA_04265, ANIA_04612, ANIA_04804, ANIA_04867, ANIA_04961, ANIA_04996, ANIA_05115, ANIA_05873, ANIA_05899, ANIA_06554, ANIA_06600, ANIA_07048, ANIA_07578, ANIA_08056,
ANIA_08719, ANIA_09435, ANIA_09467, ANIA_10137, ANIA_11344, benA, bimC, bimG, cdcA, hhtA, kipB, klpA, mipA, ndc80, nuf2, plkA, smc4, spc24, stu1, tubC, tvp38
